regulation of secretion by cell
Rattus norvegicus, Gene Ontology annotations

Any process that modulates the frequency, rate or extent of secretion by cell.

Identifier: GO:1903530
Synonyms: regulation of cellular secretion
Parent terms: is a regulation of cellular process; is a regulation of secretion
Regulates: regulates secretion by cell
Child terms with annotated genes: regulation of extracellular matrix constituent secretion (10); regulation of glutamate secretion (33); regulation of serotonin secretion (11); regulation of exocytosis (233); regulation of prostaglandin secretion (19); regulation of hormone secretion (350); regulation of neurotransmitter secretion (128); regulation of catecholamine secretion (64); regulation of protein secretion (337); negative regulation of secretion by cell (216); positive regulation of secretion by cell (397); regulation of aspartate secretion (2)
Aspect: biological process
Further genes annotated only to more specific terms: 729
Evidence codes: IEA electronic annotation

Genes annotated directly: involved in, IEA (7):
Adora2a, AABR07001519.1, Adora2b, Adora3, Prkn, Prkcb, Adora1
